Organism: Sus scrofa
Source: Gene Ontology annotations
Aspect: biological process
Evidence codes: IEA electronic annotation

Genes annotated directly (1):
- AXIN2 (axin 2): involved in, IEA

Further genes annotated to more specific terms (2):
- HDAC10 (histone deacetylase 10)
- PRKCG (protein kinase C gamma)

GO term: regulation of mismatch repair
Any process that modulates the frequency, rate or extent of mismatch repair.
Identifier: GO:0032423
Parent terms: is a regulation of DNA repair
Regulates: regulates mismatch repair
Child terms with annotated genes: positive regulation of mismatch repair (2)
